RPSAP52 (ribosomal protein SA pseudogene 52)
Homo sapiens, LncTarD

Positively regulated targets (2):
- GSTM1 (glutathione S-transferase mu 1): Kidney failure, ceRNA(miR-423-5p), apoptosis process(-); PMID 32299250
- HMGA2 (high mobility group AT-hook 2): Pituitary adenoma, ceRNA(miR-15a/15b/16), cell growth(+); PMID 31076808

Negatively regulated targets (5):
- ELAVL1 (ELAV like RNA binding protein 1): Pituitary adenoma, interact with protein, cell cycle(-); PMID 31831098
- miR-15a/15b/16: Pituitary adenoma, sponge, cell growth(+); PMID 31076808
- miR-16: Pituitary adenoma, sponge, cell cycle(-); PMID 31831098
- MIR15A (microRNA 15a): Pituitary adenoma, sponge, cell cycle(-); PMID 31831098
- MIR15B (microRNA 15b): Pituitary adenoma, sponge, cell cycle(-); PMID 31831098
